transcription initiation at RNA polymerase III promoter
Mus musculus, Gene Ontology annotations

A transcription initiation process that takes place at a RNA polymerase III gene promoter. Transfer RNAs (tRNA) genes, as well as some other non-coding RNAs, are transcribed by RNA polymerase III.

Identifier: GO:0006384
Synonyms: transcription initiation from Pol III promoter; transcription initiation from RNA polymerase III promoter
Parent terms: is a DNA-templated transcription initiation; part of transcription by RNA polymerase III
Child terms with annotated genes: RNA polymerase III preinitiation complex assembly (1)
Aspect: biological process
Evidence codes: IBA biological aspect of ancestor; IEA electronic annotation; ISO sequence orthology

Genes annotated directly (6):
- Gtf3c5 (general transcription factor IIIC, polypeptide 5): involved in, IEA; IBA; ISO
- Gtf3c2 (general transcription factor IIIC, polypeptide 2, beta): involved in, IBA; IEA; ISO
- Gtf3c1 (general transcription factor III C 1): involved in, IEA; IBA; ISO
- Crcp (calcitonin gene-related peptide-receptor component protein): involved in, IEA; IBA; ISO
- Snapc5 (small nuclear RNA activating complex, polypeptide 5): involved in, IEA
- Polr3h (polymerase (RNA) III (DNA directed) polypeptide H): involved in, IBA; IEA; ISO

Genes annotated directly: involved in, ISO (6):
Gtf3c3, Polr2k, Polr2l, Polr3a, Polr3g, Polr3k

Genes annotated directly: involved in, IEA; ISO (12):
- Polr2e (polymerase (RNA) II (DNA directed) polypeptide E)
- Polr1c (polymerase (RNA) I polypeptide C)
- Polr3c (polymerase (RNA) III (DNA directed) polypeptide C)
- Polr1d (polymerase (RNA) I polypeptide D)
- Polr2h (polymerase (RNA) II (DNA directed) polypeptide H)
- Gtf3c4 (general transcription factor IIIC, polypeptide 4)
- Polr3f (polymerase (RNA) III (DNA directed) polypeptide F)
- Polr3d (polymerase (RNA) III (DNA directed) polypeptide D)
- Polr3b (polymerase (RNA) III (DNA directed) polypeptide B)
- Polr3e (polymerase (RNA) III (DNA directed) polypeptide E)
- Gtf3c6 (general transcription factor IIIC, polypeptide 6, alpha)
- Polr2f (polymerase (RNA) II (DNA directed) polypeptide F)

Further genes annotated to more specific terms (1):
Bdp1
